Organism: Homo sapiens
Source: DisGeNET, all sources
Class: Disease or Syndrome

Score below 0.1, mostly text-mined (11):
F11, PDE5A, PTCRA, PDE4A, ADD1, AQP2, AVP, MLLT3, MYO7A, NT5E, SLC26A4

Disease: Endolymphatic Hydrops
UMLS: C0206586
